Organism: Homo sapiens
Source: Comparative Toxicogenomics Database

Marker or mechanism genes (7):
- CASQ2 (calsequestrin 2): PMID 18052993
- KCNJ2 (potassium inwardly rectifying channel subfamily J member 2): PMID 17546530
- LMNA (lamin A/C): PMID 15996213
- NPPB (natriuretic peptide B): PMID 20339970
- RYR2 (ryanodine receptor 2): PMID 18052993, 20944434
- SCN5A (sodium voltage-gated channel alpha subunit 5): PMID 18848812
- TNNT2 (troponin T2, cardiac type): PMID 12600890

Therapeutic target genes (2):
- EPO (erythropoietin): PMID 18156309
- NOS3 (nitric oxide synthase 3): PMID 11761419

Disease: Tachycardia, Ventricular
Identifier: MESH:D017180
